TGFB2 Signaling Impairement in Osteoarthritis
Homo sapiens, Enrichr library Elsevier Pathway Collection

Set type: genes taking part in a curated pathway
Resource: http://www.transgene.ru/disease-pathways/

Genes (24):
SMAD5, MAPK14, MAP3K7, SMAD3, COL2A1, TAB1, MIR140, ATF2, SMAD2, MAP2K3, MMP13, SMAD4, ACVRL1, RUNX2, TIMP3, TGFBR1, TIMP1, TGFB2, ACAN, TGFBR2, SMAD9, SMAD1, SMURF2, SMURF1
